Memory Loss
Homo sapiens, DisGeNET, curated associations

UMLS: C0751295
Class: Sign or Symptom

Associated genes (43):
- APP (amyloid beta precursor protein): score 0.40; CTD; 16 papers
- MAPT (microtubule associated protein tau): score 0.37; CTD; 5 papers
- PSEN1 (presenilin 1): score 0.35; CTD; 2 papers
- STAT3 (signal transducer and activator of transcription 3): score 0.32; CTD; 1 papers
- ACHE (acetylcholinesterase (Yt blood group)): score 0.31; CTD; 1 papers
- CHRM1 (cholinergic receptor muscarinic 1): score 0.31; CTD; 1 papers
- GABRA5 (gamma-aminobutyric acid type A receptor subunit alpha5): score 0.31; CTD; 1 papers
- LNPEP (leucyl and cystinyl aminopeptidase): score 0.31; CTD; 1 papers
- SYP (synaptophysin): score 0.31; CTD; 1 papers
- KL (klotho): score 0.31; CTD; 2 papers
- AVP (arginine vasopressin): score 0.30; CTD; 1 papers
- BCL2 (BCL2 apoptosis regulator): score 0.30; CTD; 1 papers
- CHD1 (chromodomain helicase DNA binding protein 1): score 0.30; CTD; 1 papers
- CHRNA7 (cholinergic receptor nicotinic alpha 7 subunit): score 0.30; CTD; 1 papers
- COMT (catechol-O-methyltransferase): score 0.30; CTD; 1 papers
- DRD2 (dopamine receptor D2): score 0.30; CTD; 1 papers
- GRPR (gastrin releasing peptide receptor): score 0.30; CTD; 1 papers
- HLA-DPB1 (major histocompatibility complex, class II, DP beta 1): score 0.30; CTD; 1 papers
- HTR1A (5-hydroxytryptamine receptor 1A): score 0.30; CTD; 1 papers
- HTR6 (5-hydroxytryptamine receptor 6): score 0.30; CTD; 1 papers
- HTR7 (5-hydroxytryptamine receptor 7): score 0.30; CTD; 1 papers
- IGF2 (insulin like growth factor 2): score 0.30; CTD; 1 papers
- IL1B (interleukin 1 beta): score 0.30; CTD; 1 papers
- INS (insulin): score 0.30; CTD; 1 papers
- MDK (midkine): score 0.30; CTD; 1 papers
- MIF (macrophage migration inhibitory factor): score 0.30; CTD; 1 papers
- NQO2 (N-ribosyldihydronicotinamide:quinone dehydrogenase 2): score 0.30; CTD; 1 papers
- NPY (neuropeptide Y): score 0.30; CTD; 1 papers
- PRKN (parkin RBR E3 ubiquitin protein ligase): score 0.30; CTD; 1 papers
- PNOC (prepronociceptin): score 0.30; CTD; 1 papers
- REL (REL proto-oncogene, NF-kB subunit): score 0.30; CTD; 1 papers
- SLC6A3 (solute carrier family 6 member 3): score 0.30; CTD; 1 papers
- SLC6A4 (solute carrier family 6 member 4): score 0.30; CTD; 2 papers
- VEGFA (vascular endothelial growth factor A): score 0.30; CTD; 1 papers
- AKAP5 (A-kinase anchoring protein 5): score 0.30; CTD; 1 papers
- MAGI2 (membrane associated guanylate kinase, WW and PDZ domain containing 2): score 0.30; CTD; 1 papers
- SIGMAR1 (sigma receptor chaperone 1): score 0.30; CTD; 1 papers
- HRH3 (histamine receptor H3): score 0.30; CTD; 1 papers
- GIT1 (GIT ArfGAP 1): score 0.30; CTD; 1 papers
- CALY (calcyon neuron specific vesicular protein): score 0.30; CTD; 1 papers
- SPHK2 (sphingosine kinase 2): score 0.30; CTD; 1 papers
- SLC17A7 (solute carrier family 17 member 7): score 0.30; CTD; 1 papers
- SLC17A6 (solute carrier family 17 member 6): score 0.30; CTD; 1 papers
